fat-soluble vitamin catabolic process
Homo sapiens, Harmonizome dataset GO Biological Process Annotations 2023

The chemical reactions and pathways resulting in the breakdown of any of a diverse group of vitamins that are soluble in organic solvents and relatively insoluble in water. (Gene Ontology, GO_0042363)

Link: http://amigo.geneontology.org/amigo/term/GO_0042363
Set type: biological process
Association: gene-biological process associations from curated gene annotations
Measurement: association by literature curation

Genes (9):
CYP24A1, CYP26A1, CYP26B1, CYP26C1, CYP2W1, CYP3A4, CYP4F11, CYP4F2, FGF23
